allantoin metabolic process
Xenopus tropicalis, Gene Ontology annotations

The chemical reactions and pathways involving allantoin, (2,5-dioxo-4-imidazolidinyl)urea, an intermediate or end product of purine catabolism.

Identifier: GO:0000255
Synonyms: allantoin metabolism
Parent terms: is a metabolic process
Child terms with annotated genes: allantoin catabolic process (2)
Aspect: biological process
Evidence codes: IEA electronic annotation

Genes annotated directly (1):
- urad (ureidoimidazoline (2-oxo-4-hydroxy-4-carboxy-5-) decarboxylase): acts upstream of or within, IEA

Further genes annotated to more specific terms (2):
- allc (allantoicase)
- XB5950266 (allantoinase, mitochondrial-like)
